Organism: Homo sapiens
Source: DisGeNET, all sources
Class: Finding

Score 0.1 to 0.3 (24):
- NR0B1 (nuclear receptor subfamily 0 group B member 1)
- DUSP6 (dual specificity phosphatase 6)
- ESR1 (estrogen receptor 1)
- FGF8 (fibroblast growth factor 8)
- FGFR1 (fibroblast growth factor receptor 1)
- GNRH1 (gonadotropin releasing hormone 1)
- GNRHR (gonadotropin releasing hormone receptor)
- ANOS1 (anosmin 1)
- KISS1 (KiSS-1 metastasis suppressor)
- LMNA (lamin A/C)
- TAC3 (tachykinin precursor 3)
- TACR3 (tachykinin receptor 3)
- DCHS1 (dachsous cadherin-related 1)
- FGF17 (fibroblast growth factor 17)
- HS6ST1 (heparan sulfate 6-O-sulfotransferase 1)
- ZMPSTE24 (zinc metallopeptidase STE24)
- NSMF (NMDA receptor synaptonuclear signaling and neuronal migration factor)
- CHD7 (chromodomain helicase DNA binding protein 7)
- WDR11 (WD repeat domain 11)
- PROK2 (prokineticin 2)
- FAT4 (FAT atypical cadherin 4)
- SPRY4 (sprouty RTK signaling antagonist 4)
- KISS1R (KISS1 receptor)
- PROKR2 (prokineticin receptor 2)

Disease: Absence of pubertal development
UMLS: C1846228
